Organism: Homo sapiens
Source: Gene Ontology annotations
Aspect: cellular component
Evidence codes: IBA biological aspect of ancestor; IDA direct assay; IEA electronic annotation; IPI physical interaction

Genes annotated directly (17):
- INTS1 (integrator complex subunit 1): part of, IDA PMID:33243860; IDA PMID:34004147; IDA PMID:34762484; IDA PMID:36869814; 2 more
- INTS10 (integrator complex subunit 10): part of, IDA PMID:34004147; IPI PMID:38570683
- INTS11 (integrator complex subunit 11): part of, IDA PMID:33243860; IDA PMID:34762484; IDA PMID:36869814; IDA PMID:37080207; 2 more
- INTS12 (integrator complex subunit 12): part of, IDA PMID:34004147; IDA PMID:38570683; IPI PMID:38570683; IEA
- INTS13 (integrator complex subunit 13): part of, IDA PMID:38570683; IPI PMID:38570683
- INTS14 (integrator complex subunit 14): part of, IDA PMID:38570683; IPI PMID:38570683
- INTS15 (integrator complex subunit 15): part of, IDA PMID:38570683; IPI PMID:38570683
- INTS2 (integrator complex subunit 2): part of, IDA PMID:33243860; IDA PMID:34004147; IDA PMID:34762484; IDA PMID:36869814; 2 more
- INTS3 (integrator complex subunit 3): part of, IDA PMID:34004147; IDA PMID:38570683; IPI PMID:38570683
- INTS4 (integrator complex subunit 4): part of, IDA PMID:33243860; IDA PMID:34004147; IDA PMID:34762484; IDA PMID:36869814; 2 more
- INTS5 (integrator complex subunit 5): part of, IDA PMID:33243860; IDA PMID:34004147; IDA PMID:34762484; IDA PMID:36869814; 2 more
- INTS6 (integrator complex subunit 6): part of, IDA PMID:33243860; IDA PMID:34004147; IDA PMID:34762484; IDA PMID:36869814; 2 more
- INTS7 (integrator complex subunit 7): part of, IDA PMID:33243860; IDA PMID:34004147; IDA PMID:34762484; IDA PMID:36869814; 3 more
- INTS8 (integrator complex subunit 8): part of, IDA PMID:33243860; IDA PMID:34004147; IDA PMID:34762484; IDA PMID:36869814; 3 more
- INTS9 (integrator complex subunit 9): part of, IDA PMID:33243860; IDA PMID:34004147; IDA PMID:34762484; IDA PMID:36869814; 3 more
- PPP2CA (protein phosphatase 2 catalytic subunit alpha): part of, IDA PMID:33243860; IDA PMID:34004147; IDA PMID:34762484; IDA PMID:36869814; 3 more
- PPP2R1A (protein phosphatase 2 scaffold subunit Aalpha): part of, IDA PMID:33243860; IDA PMID:34004147; IDA PMID:34762484; IDA PMID:36869814; 2 more

GO term: INTAC complex
A protein complex containing Integrator and protein phosphatase 2A core enzyme (PP2A-AC) that stably associates with the C-terminus of RNA polymerase II and promotes premature RNA polymerase II transcription termination.
Identifier: GO:0160232
Synonyms: integrator-PP2A complex
Parent terms: is a nuclear protein-containing complex
